micronucleophagy: abnormal
Saccharomyces cerevisiae S288C, Saccharomyces Genome Database phenotype annotations

A form of microautophagy selective for the nucleus that occurs in response to starvation, damage or during a shift in environmental conditions.

Genes whose perturbation gives this phenotype (1):
- HSV2 (phosphatidylinositol-3,5-bisphosphate binding protein HSV2): null, classical genetics, decreased rate of micronucleophagy (piecemeal microautophagy of the nucleus) PMID:18769150
